# cholesterol 24-hydroxylase activity

Organism: Mus musculus
Source: Gene Ontology annotations
Aspect: molecular function
Evidence codes: IBA biological aspect of ancestor; IDA direct assay; IEA electronic annotation; ISO sequence orthology; ISS sequence or structural similarity

Catalysis of the reaction: cholesterol + H+ + NADPH + O2 = (24S)-24-hydroxycholesterol + H2O + NADP+.

Genes annotated directly (1):
- Cyp46a1 (cytochrome P450, family 46, subfamily a, polypeptide 1): enables, IDA PMID:10377398; IEA; ISS; IBA; 1 more

Identifier: GO:0033781
Parent terms: is a oxidoreductase activity, acting on paired donors, with incorporation or reduction of molecular oxygen, reduced flavin or flavoprotein as one donor, and incorporation of one atom of oxygen
